# coenzyme A diphosphatase activity

Organism: Schizosaccharomyces pombe
Source: Gene Ontology annotations
Aspect: molecular function
Evidence codes: IBA biological aspect of ancestor; IEA electronic annotation; ISS sequence or structural similarity

Catalysis of the reaction: an acyl-coenzyme A or its derivatives + H2O = adenosine 3',5'-bisphosphate + an acyl-4'-phosphopantetheine + 2 H+. This reaction can also use coenzyme A as a substrate.

Genes annotated directly (3):
- fit1 (CoA pyrophosphatase (FIT) family lipid storage protein): enables, IEA; ISS
- SPOM_SPAC14C4.10C (Nudix family hydrolase): enables, IEA
- pcd1 (coenzyme A diphosphatase): enables, IEA; IBA

Identifier: GO:0010945
Parent terms: is a pyrophosphatase activity
